autoantigen
Homo sapiens, Harmonizome dataset GeneRIF Biological Term Annotations

Set type: biological term
Association: gene-biological term associations from literature-supported statements describing functions of genes
Measurement: association by literature curation

Genes (106):
- ACTN1 (actinin alpha 1)
- AGO2 (argonaute RISC catalytic component 2)
- AGRN (agrin)
- AIRE (autoimmune regulator)
- APOH (apolipoprotein H)
- BRSK2 (BR serine/threonine kinase 2)
- CASR (calcium sensing receptor)
- CCR7 (C-C motif chemokine receptor 7)
- CENPI (centromere protein I)
- CHI3L1 (chitinase 3 like 1)
- CHRNA1 (cholinergic receptor nicotinic alpha 1 subunit)
- CLIP1 (CAP-Gly domain containing linker protein 1)
- CNTN2 (contactin 2)
- CNTNAP2 (contactin associated protein 2)
- COL17A1 (collagen type XVII alpha 1 chain)
- COL1A1 (collagen type I alpha 1 chain)
- COL2A1 (collagen type II alpha 1 chain)
- COL4A3 (collagen type IV alpha 3 chain)
- CRYAB (crystallin alpha B)
- CUZD1 (CUB and zona pellucida like domains 1)
- CYP2A6 (cytochrome P450 family 2 subfamily A member 6)
- DLAT (dihydrolipoamide S-acetyltransferase)
- DSG1 (desmoglein 1)
- DSG4 (desmoglein 4)
- ECI2 (enoyl-CoA delta isomerase 2)
- EFEMP2 (EGF-like fibulin extracellular matrix protein 2)
- EIF4G1 (eukaryotic translation initiation factor 4 gamma 1)
- ENO1 (enolase 1)
- ERBB2 (erb-b2 receptor tyrosine kinase 2)
- EXOSC10 (exosome component 10)
- EXOSC9 (exosome component 9)
- EZR (ezrin)
- F2RL1 (F2R like trypsin receptor 1)
- FOXP3 (forkhead box P3)
- GAD1 (glutamate decarboxylase 1)
- GAD2 (glutamate decarboxylase 2)
- GRIPAP1 (GRIP1 associated protein 1)
- H2BC21 (H2B clustered histone 21)
- HERPUD1 (homocysteine inducible ER protein with ubiquitin like domain 1)
- HLA-A (major histocompatibility complex, class I, A)
- HLA-B (major histocompatibility complex, class I, B)
- HLA-DRB4 (major histocompatibility complex, class II, DR beta 4)
- HNRNPH3 (heterogeneous nuclear ribonucleoprotein H3)
- HSPB1 (heat shock protein family B (small) member 1)
- HSPD1 (heat shock protein family D (Hsp60) member 1)
- HSPE1 (heat shock protein family E (Hsp10) member 1)
- IL1B (interleukin 1 beta)
- INS (insulin)
- INS-IGF2 (INS-IGF2 readthrough)
- KIRREL2 (kirre like nephrin family adhesion molecule 2)
- KLRK1 (killer cell lectin like receptor K1)
- KRT10 (keratin 10)
- LAMB2 (laminin subunit beta 2)
- LCN1 (lipocalin 1)
- LMOD1 (leiomodin 1)
- LRP2 (LDL receptor related protein 2)
- LRRC7 (leucine rich repeat containing 7)
- LSM14A (LSM14A mRNA processing body assembly factor)
- LTF (lactotransferrin)
- MAPK1 (mitogen-activated protein kinase 1)
- MAPK14 (mitogen-activated protein kinase 14)
- MAPK3 (mitogen-activated protein kinase 3)
- MBP (myelin basic protein)
- MDM2 (MDM2 proto-oncogene)
- MIA (MIA SH3 domain containing)
- MYH6 (myosin heavy chain 6)
- NACA (nascent polypeptide associated complex subunit alpha)
- NKX2-1 (NK2 homeobox 1)
- NLRP5 (NLR family pyrin domain containing 5)
- PADI4 (peptidyl arginine deiminase 4)
- PCNA (proliferating cell nuclear antigen)
- PDHX (pyruvate dehydrogenase complex component X)
- PRDX2 (peroxiredoxin 2)
- PRTN3 (proteinase 3)
- PTPRN (protein tyrosine phosphatase receptor type N)
- PTPRN2 (protein tyrosine phosphatase receptor type N2)
- RLBP1 (retinaldehyde binding protein 1)
- RNASET2 (ribonuclease T2)
- RO60 (Ro60, Y RNA binding protein)
- SCAF11 (SR-related CTD associated factor 11)
- SEPTIN2 (septin 2)
- SERPINB5 (serpin family B member 5)
- SLC26A4 (solute carrier family 26 member 4)
- SLC30A8 (solute carrier family 30 member 8)
- SNRNP70 (small nuclear ribonucleoprotein U1 subunit 70)
- SPTAN1 (spectrin alpha, non-erythrocytic 1)
- SRP72 (signal recognition particle 72)
- SSB (small RNA binding exonuclease protection factor La)
- TBX19 (T-box transcription factor 19)
- TCF7 (transcription factor 7)
- TG (thyroglobulin)
- TGM2 (transglutaminase 2)
- TGM3 (transglutaminase 3)
- TLR7 (toll like receptor 7)
- TNF (tumor necrosis factor)
- TOP1 (DNA topoisomerase I)
- TRA (T cell receptor alpha locus)
- TRB (T cell receptor beta locus)
- TRIB2 (tribbles pseudokinase 2)
- TRIM21 (tripartite motif containing 21)
- TRIM33 (tripartite motif containing 33)
- TSGA10 (testis specific 10)
- TYR (tyrosinase)
- UBE4A (ubiquitination factor E4A)
- VIM (vimentin)
- XRCC6 (X-ray repair cross complementing 6)
